Transcription factor: ANKZF1 (ankyrin repeat and zinc finger peptidyl tRNA hydrolase 1)
Species: Homo sapiens
Database: ChEA3 tissue library, urinary
Content: genes co-expressed with the factor in samples of this tissue

Co-expressed genes (300):
PRSS53 GRIPAP1 CDK10 DNM1 MNMIP1 QPCTL ZNF692 PPFIA4 SEC31B CCNL2 STX16 NSUN5P1 PABPC1L CEP250 MAPK8IP3 STAG3 ATG16L2 HCG4B RBCK1 LENG8 WASH2P INHBE ABCD4 IGFN1 CDK5RAP3
PDZD7 ZNF783 PRKRIP1 LTBP4 HSD17B7P2 MAP3K12 PAN2 GGA1 SLC29A4 CPNE7 GOLGA8A TTLL3 TMEM91 NOL3 RPL32P3 ZNF496 ENO2 DAGLB TPCN1 HLA-K GPC2 GGT7 ADCY8 HPS4 TEX19
MSH5 ANKS3 SEMA4C AC093838.4 CTD-2583A14.11 WDR59 GIGYF1 MZF1 FAM229A HLA-H SLC9A5 LRRC8E ARHGAP40 ZNF274 MLXIP BRICD5 RABL2B STK36 TBC1D17 RP11-206L10.2 CCDC57 CBFA2T2 FOXE1 ANGPTL4 GOLGA8B
FAM156A GTF2IRD1 SEC14L6 LONRF2P1 GRIK5 B3GNT4 CYTH2 GOLGA6L9 SGSH ARHGAP4 RBM6 L3MBTL1 PCSK9 UQCC1 TCAM1P ZNF276 KMT5C YJEFN3 CDRT4 ASAP3 FAM193B PLXNA3 LRRC27 CLK3 RBM33
CES4A TMEM74B SLC22A31 UNC13A PPP1R3G AFG3L1P RP4-669L17.8 WDR27 SCARF1 ARMC9 IRX4 TNFRSF25 RNF207 MTSS2 LPIN3 SLC27A1 TBC1D20 PILRB CBX8 FHIP2B CSAD VEGFA TOP3B FGF17 SPEG
RP4-800G7.2 TJAP1 PBX4 CCDC24 NTN5 DSCAML1 MUTYH MICAL3 PAQR6 TBC1D3L CDK11A PCSK4 LUC7L GPR143 CLCN2 MATCAP1 UBAP1L LETMD1 CRELD1 ARFGAP1 CASTOR3P IRF3 CEACAM19 PPP4R1L MAT2A
CHKB GABBR1 NARF ANO9 CCDC159 ACTG1P4 YBX2 EGFL8 AP000347.2 ENDOV AHSA2P RNF215 P2RX4 KCND1 PLA2G4B LAMC3 MRNIP AMPD2 DDX51 LY6G5B GPR173 POLL ZNF517 APBA3 SLCO4A1
QTRT1 RHPN1 STAG3L5P ARHGEF4 SUGP2 CTD-2192J16.22 NKTR CLEC11A ZFYVE27 NPIPA1 FAM157A STAG3L1 PCED1A PARP6 HEMK1 KCNAB3 WDR19 NSUN5P2 HKDC1 CCDC40 PPP1R3E YJU2B TRPV1 MTERF4 CENATAC
DMAP1 TRIM46 WASH6P AGPAT4 SYNGAP1 RBM5 ELMOD3 CCDC14 ZDHHC7 WDR97 NEIL1 EP400P1 KIAA0319L IL23A INTS11 GTF2IRD2 ECHDC2 PLEKHG4 C3orf62 ZFR2 SPACA6 SLC26A11 TNFSF9 TRAF5 ATG4B
CLK2 FKBP10 APBB3 SUPT7L ICAM5 STIMATE-MUSTN1 STAG3L2 GAL3ST4 MNT TAFAZZIN ZNF250 RP11-231C14.4 AZU1 GBA1LP SFI1 SMYD4 TMEM44 FAM227A NPC1 TPRA1 CERS5 TFR2 TMEM120B TRIM45 RILPL1
IFT27 MEIS3 ZSCAN18 LRSAM1 AP1G2 WFDC10B SYCP2 SIN3B U2AF1L4 CEP95 SAFB2 FHOD1 DOC2A PIGG RGS12 MXRA8 L1CAM CHKB-CPT1B SLC33A1 LRRN4 RP11-793H13.10 EXD3 IP6K2 SMG1P7 MYO15A
GNB3 GSDMB CPD RP11-644F5.10 CLCN6 CTD-2521M24.13 ATP8B3 EBF4 ISM1 INTS3 NLGN2 WDR90 DRC10 WDR86 FAAP20 COQ4 TCHP ZCCHC8 PACS2 TTC31 PFKFB4 AGER HSF4 RP11-831F12.3 ZRSR2
